spondylometaphyseal dysplasia, pagnamenta type
Homo sapiens, GenCC gene-disease validity submissions

Identifier: MONDO:0030487

Genes (1):
- PRKG2 (protein kinase cGMP-dependent 2): strong (autosomal recessive, PanelApp Australia) PMID:33106379 PMID:34782440
